GeneRIF Biological Term Annotations
Organism: Homo sapiens
Source: Harmonizome
Statements describing functions of genes distilled from biomedical publications

ITGB3, KLF4, MEIS2, PBX1, PBX4, PKNOX2 (pbx)
CC2D2A, MKS1, RPGRIP1L, SFTPC, TMEM67 (mks3)
EGLN2, IDH1, PDK1 (tricarboxylic)
PLOD2, RBFOX2 (lh2)
ALOX15, PLA2G7, TNFSF15 (esterified)
PABPC4, PABPC5, PABPN1 (pabp5)
AR, NANOG, NFKB2, STAT3 (enzalutamide)
IGHMBP2, POLB, POLK, POLL (dgmp)
BMP2, GNAS, SLC26A4, SOX10, TTR (deformity)
CHUK, MAP3K8, NFKB1, TEK, TNIP2 (abin2)
BLK, STAT4 (p134)
ADIPOQ, ATM, FLT3, IFNG, LEPQTL1, NF1 (p00002)
PADI4, RHBG, RHCE, RHCG, SLC25A13 (ammonia)
GRM3, ITGAL, SLC22A6 (phosphonate)
LRAT, PNPLA4, SERPINF1 (retinyl)
CASP3, GFAP, HDAC6, MAPK14, MTOR, SYNM (alexander)
ICAM1, VCAM1 (clotrimazole; A member of the class of imidazoles that is 1H-imidazole in which the hydrogen attached to a nitrogen is replaced by a monochlorotrityl group. (Chemical Entities of Biological Interest Ontology, CHEBI_3764))
KRAS, PCYT1A, PCYT1B, TCP1 (cytidylyltransferase)
DIAPH2, FN1, GZMB, NCKIPSD, ROCK2, TGFBR2 (bleb; A cell extension characterized by rapid formation, rounded shape, and scarcity of organelles within the protrusions. (Gene Ontology, GO_0032059))
NCOA2, NR3C1, PTGER3 (s211)
GYPA, GYPB (mnss)
FGF23, HSPB1, SYNM (ruffled)
SDHA, SDHAF2 (sdh1)
HSF1, HSPB1, SUMO2, SUMO3 (s307)
CST3, CCN2, EDN1, NPPB, PTGFR (microalbuminuric)
GPAT4, GPAT3, DBI (glycerolipid)
ABCB1, CLDN11, TJP1, TJP2 (bloodtestis)
FHL1, MYH7, TRPV4 (scapuloperoneal)
CD209, CXCL10, FGF2, IL17A, VEGFA (cavitation)
CDKAL1, CDKN2A, DKK1, NCF4, NOD2 (perianal)
